tau protein binding
Homo sapiens, Harmonizome dataset GO Molecular Function Annotations 2025

Interacting selectively and non-covalently with tau protein. tau is a microtubule-associated protein, implicated in Alzheimer's disease, Down Syndrome and ALS. (Gene Ontology, GO_0048156)

Link: http://amigo.geneontology.org/amigo/term/GO:0048156
Set type: molecular function
Association: gene-molecular function associations from curated gene annotations
Measurement: association by literature curation

Genes (41):
STUB1, FYN, TAOK1, PICALM, PPP2CA, PPP2CB, BRSK1, BRSK2, EP300, METAP1, GSK3B, BIN1, TAOK2, SMAD2, TTBK1, DYRK1A, TTBK2, METAP2, BAG2, POTEF, PDZD2, DCTN1, MARK2, LGMN, GSK3A,
ROCK1, APOE, CREBBP, S100B, MARK1, PPP5C, ROCK2, HDAC6, HSP90AA1, MARK4, MARK3, HSP90AB1, CLU, CDK5, PRKAA1, SNCA
